histone modifying activity
Gallus gallus, Gene Ontology annotations

A catalytic activity that acts on a histone protein. Reversible histone modifications contribute to regulation of gene expression.

Identifier: GO:0140993
Parent terms: is a catalytic activity, acting on a protein
Child terms with annotated genes: histone acetyltransferase activity (31); histone deacetylase activity (19); histone demethylase activity (22); histone kinase activity (18); histone methyltransferase activity (43); histone succinyltransferase activity (1); histone glutaryltransferase activity (1); histone serotonyltransferase activity (1); histone dopaminyltransferase activity (1); histone lactyltransferase (CoA-dependent) activity (1); histone crotonyltransferase activity (1); histone butyryltransferase activity (1); histone methacryllysine demethacrylase activity (1); histone benzoyllysine debenzoylase activity (1); histone isonicotinyllysine deisonicotinylase activity (1); histone isonicotinyltransferase activity (1); histone phosphatase activity (3); histone ubiquitin ligase activity (8); histone deubiquitinase activity (8); histone decrotonylase activity (5)
Aspect: molecular function
Evidence codes: IEA electronic annotation

Genes annotated directly (1):
- SUV39H2 (suppressor of variegation 3-9 homolog 2): enables, IEA

Further genes annotated to more specific terms (151):
KMT2D SMYD1 BRPF3 SETDB1 WHSC1L1 VRK1 BRPF1 HDAC9 EYA3 KMT2C PRMT7 CDK9 SETD1A CDK2 KDM4B SUDS3 KDM2A LOC107050768 RPS6KA5 ATF2 TAF1 UHRF1 KAT7 NAA50 PRDM2
HDAC2 JMJD6 MINA SIRT3 SETD5 CLOCK PRKAA2 BUB1 KMT2A KDM1B PRMT3 KDM2B PRDM13 PRDM16 DTX3L SETMAR PHF2 EZH1 MSL2 SETDB2 BAZ1B SMYD5 LOC121111906 EP300 MINDY1
KDM1A KDM5A SETD2 KDM6A SIRT2 SMYD3 KDM3A KAT2A TGM2 HDAC10 USP16 DCAF1 TP53BP1 MINDY2 EYA1 HDAC8 PRDM6 SETD7 SETBP1 TRIM37 KAT2B MIER2 PRMT1 BRD1 JARID2
KDM3B USP22 A0A8V0X4Y2 EYA2 MCM3AP RAD23B G2E3 MIER1 N6AMT1 ING4 KDM8 TAF9 USP49 NCOA3 ATR PRDM8 KMT5A PRKCA NAA40 HDAC4 SETD4 EZH2 RSBN1 RNF20 DOT1L
ASH1L KDM5B HDAC1 MECOM RAD23A HAT1 PKN3 KDM4A PRKDC RNF168 JADE1 TAF10 A0A8V1ALD4 SMYD2 SIRT1 CDK1 MEAF6 KAT14 HDAC7 CREBBP PRMT5 GSG2 HDAC11 PCYT2 RIOX1
WHSC1 A0A8V0X885 KAT6A KDM7A MYSM1 SIRT6 NSD1 JMJD1C KAT6B SIRT4 METTL23 CHEK1 JAK2 ATM KMT5B PHF10 ING3 EHMT1 PRMT9 NAA60 KDM4C SIRT5 HDAC3 PCGF5 PRKCB
BAP1
